# SSO1

Organism: Saccharomyces cerevisiae
Source: YeastEnrichr library PPI Hubs BioGRID 2018
Set type: interaction partners of the named gene

Genes (69):
- ARF1 (Arf family GTPase ARF1)
- ARR1 (Arr1p)
- ATG1 (serine/threonine protein kinase ATG1)
- ATG11 (autophagy protein ATG11)
- ATG13 (serine/threonine protein kinase regulatory subunit ATG13)
- ATG14 (Atg14p)
- ATG17 (protein kinase regulatory subunit ATG17)
- ATG18 (phosphoinositide binding protein ATG18)
- ATG2 (Atg2p)
- ATG23 (Atg23p)
- ATG27 (Atg27p)
- ATG8 (ubiquitin-like protein ATG8)
- ATG9 (autophagy protein ATG9)
- BEM1 (phosphatidylinositol-3-phosphate-binding protein BEM1)
- BIK1 (Bik1p)
- BUL1 (ubiquitin-ubiquitin ligase BUL1)
- CCR4 (CCR4-NOT core exoribonuclease subunit CCR4)
- CHM7 (phosphatidic acid-binding protein CHM7)
- DDI1 (Ddi1p)
- DHH1 (DExD/H-box ATP-dependent RNA helicase DHH1)
- GYP5 (GTPase-activating protein GYP5)
- HDA3 (Hda3p)
- HMS2 (Hms2p)
- KAR5 (Kar5p)
- KEL1 (Kel1p)
- MSO1 (Mso1p)
- NAB2 (mRNA-binding protein NAB2)
- NUP57 (FG-nucleoporin NUP57)
- NYV1 (Nyv1p)
- OSH2 (oxysterol-binding protein related protein OSH2)
- OSH3 (oxysterol-binding protein related protein OSH3)
- RAD50 (MRX complex DNA-binding subunit)
- RSP5 (NEDD4 family E3 ubiquitin-protein ligase)
- SBP1 (Sbp1p)
- SEC1 (Sec1p)
- SEC13 (GTPase-activating protein SEC13)
- SEC17 (alpha-soluble NSF attachment protein SEC17)
- SEC22 (SNAP receptor SEC22)
- SEC23 (GTPase-activating protein SEC23)
- SEC24 (COPII subunit SEC24)
- SEC9 (Sec9p)
- SNC1 (SNAP receptor SNC1)
- SNC2 (SNAP receptor SNC2)
- SNF7 (ESCRT-III subunit protein SNF7)
- SPC72 (gamma-tubulin complex subunit SPC72)
- SPO20 (Spo20p)
- SRO7 (Rab GTPase-binding protein SRO7)
- SSA1 (Hsp70 family ATPase SSA1)
- SSA2 (Hsp70 family chaperone SSA2)
- SSO2 (syntaxin)
- STB2 (Stb2p)
- STE4 (G protein subunit beta)
- TLG2 (t-SNARE syntaxin TLG2)
- TMA17 (Tma17p)
- TPK1 (cAMP-dependent protein kinase catalytic subunit TPK1)
- TPK3 (cAMP-dependent protein kinase catalytic subunit TPK3)
- TYE7 (Tye7p)
- UBC
- VAB2 (Vab2p)
- VAM3 (SNAP receptor VAM3)
- VAM7 (Vam7p)
- VPS15 (ubiquitin-binding serine/threonine protein kinase VPS15)
- VPS20 (ESCRT-III subunit protein VPS20)
- VPS30 (beclin 1)
- VPS34 (phosphatidylinositol 3-kinase VPS34)
- WSS1 (metalloendopeptidase WSS1)
- YAP1801 (Yap1801p)
- YGR130C (uncharacterized protein)
- YKT6 (palmitoyltransferase YKT6)
